Ependymoma of brain
Homo sapiens, DisGeNET, all sources

UMLS: C0238029
Class: Neoplastic Process

Score below 0.1, mostly text-mined (13):
YAP1, ALK, AQP1, ETFA, CD99, MUC1, MYCN, RELA, SMARCB1, SOX10, TERT, NHERF1, OLIG2
